TG(20:3n6/18:3(6Z,9Z,12Z)/22:6(4Z,7Z,10Z,13Z,16Z,19Z))
Homo sapiens, Harmonizome dataset HMDB Metabolites of Enzymes

Link: http://www.hmdb.ca/metabolites/HMDB53855
Set type: metabolite
Association: protein-metabolite associations by manual literature curation
Measurement: association by literature curation

Genes (34):
- APOA1 (apolipoprotein A1)
- APOA4 (apolipoprotein A4)
- APOA5 (apolipoprotein A5)
- APOB (apolipoprotein B)
- APOC3 (apolipoprotein C3)
- APOE (apolipoprotein E)
- CD36 (CD36 molecule (CD36 blood group))
- CEL (carboxyl ester lipase)
- CES1 (carboxylesterase 1)
- CETP (cholesteryl ester transfer protein)
- CPT1A (carnitine palmitoyltransferase 1A)
- CPT1B (carnitine palmitoyltransferase 1B)
- CPT2 (carnitine palmitoyltransferase 2)
- DGAT1 (diacylglycerol O-acyltransferase 1)
- DGAT2 (diacylglycerol O-acyltransferase 2)
- LIPA (lipase A, lysosomal acid type)
- LIPC (lipase C, hepatic type)
- LIPE (lipase E, hormone sensitive type)
- LIPF (lipase F, gastric type)
- LIPG (lipase G, endothelial type)
- LPL (lipoprotein lipase)
- MGLL (monoglyceride lipase)
- MOGAT1 (monoacylglycerol O-acyltransferase 1)
- MOGAT2 (monoacylglycerol O-acyltransferase 2)
- MOGAT3 (monoacylglycerol O-acyltransferase 3)
- MTTP (microsomal triglyceride transfer protein)
- P4HB (prolyl 4-hydroxylase subunit beta)
- PLB1 (phospholipase B1)
- PNLIP (pancreatic lipase)
- PNLIPRP1 (pancreatic lipase related protein 1)
- PNLIPRP2 (pancreatic lipase related protein 2 (gene/pseudogene))
- PNPLA3 (patatin like domain 3, 1-acylglycerol-3-phosphate O-acyltransferase)
- PNPLA4 (patatin like domain 4, phospholipase and triacylglycerol lipase)
- SLC27A1 (solute carrier family 27 member 1)
